Transcription factor: ZNF160 (zinc finger protein 160)
Species: Homo sapiens
Database: TFLink, small-scale evidence

Targets (1):
- TLR4 (toll like receptor 4): inferred by curator [TRRUST]; PMID 29087512, 19846881
